Organism: Canis lupus familiaris
Source: Gene Ontology annotations
Aspect: molecular function
Evidence codes: IBA biological aspect of ancestor; IEA electronic annotation

Genes annotated directly (7):
- NR4A1: enables, IBA; IEA
- NR4A2: enables, IBA; IEA
- NR4A3: enables, IBA; IEA
- RARA (retinoic acid receptor alpha): enables, IEA; IBA
- RARB (retinoic acid receptor beta): enables, IEA
- RARG (retinoic acid receptor gamma): enables, IEA
- TACC1 (transforming acidic coiled-coil containing protein 1): enables, IEA

GO term: nuclear glucocorticoid receptor binding
Binding to a nuclear glucocorticoid receptor.
Identifier: GO:0035259
Parent terms: is a nuclear receptor binding
